Organism: Aspergillus nidulans FGSC A4
Source: Gene Ontology annotations
Aspect: molecular function
Evidence codes: IBA biological aspect of ancestor

Genes annotated directly (1):
- ANIA_01688: enables, IBA

GO term: gluconolactonase activity
Catalysis of the reaction: D-glucono-1,5-lactone + H2O = D-gluconate.
Identifier: GO:0004341
Parent terms: is a carboxylic ester hydrolase activity
